# negative regulation of oligodendrocyte differentiation

Organism: Xenopus laevis
Source: Gene Ontology annotations
Aspect: biological process
Evidence codes: ISS sequence or structural similarity

Any process that stops, prevents, or reduces the frequency, rate or extent of oligodendrocyte differentiation.

Genes annotated directly (1):
- tmem98.L (transmembrane protein 98 L homeolog): acts upstream of or within, ISS

Identifier: GO:0048715
Synonyms: down regulation of oligodendrocyte differentiation; down-regulation of oligodendrocyte differentiation; downregulation of oligodendrocyte differentiation
Parent terms: is a negative regulation of glial cell differentiation; is a regulation of oligodendrocyte differentiation
Regulates: negatively regulates oligodendrocyte differentiation
